DisGeNET Gene-Disease Associations
Organism: Homo sapiens
Source: Harmonizome
Gene-disease associations sourced from curated repositories, GWAS catalogues, animal models and the scientific literature

## Oromotor Apraxia
Genes: DDOST, FOXP2, MAGEL2, TUBB2B, VPS11

## Preimplantation Embryonic Lethality
Genes: PADI6, TLE6

## Hyperproreninemia, Familial
Genes: REN

## Spongiotic Dermatitis
Genes: CDH1, CDKN2A

## Brachial Plexus Neuritis
Genes: IK, SEPTIN9, SMUG1

## Neonatal Hyperparathyroidism
Genes: CASR, PTH

## Congenital Retinal Fold
Genes: FZD4, LRP5, NDP

## Proximal Myopathy With Focal Depletion Of Mitochondria
Genes: CHKB

## Sebaceous Hyperplasia
Genes: BRAF, EGFR, IL17A, KRAS, NRAS, PLCG1

## Metastatic Penile Cancer
Genes: EGFR

## Congenital Atresia Of Rectum
Genes: RAD51C, TCTN3

## Testicular Embryonal Carcinoma And Teratoma
Genes: KIT, SMUG1, TP53

## Bilateral Vocal Cord Paralysis
Genes: IGFALS, JAG1, SOD1, TRIM2

## Acute Radiation Toxicity
Genes: TP53

## Multiple Lineage Myelodysplasia
Genes: RPS14, TET2

## Infantile Scurvy
Genes: ADAMTS5, TGFB2, TGFB3, VCAN

## Chordoid Meningioma
Genes: NHERF1

## Palisaded Myofibroblastoma
Genes: CCND1, CTNNB1

## Metastatic Paraganglioma
Genes: SDHB, SSTR2

## Angiocentric Glioma
Genes: IDH1, MYB, QKI

## Hivep2-Related Intellectual Disability
Genes: HIVEP2

## Cardiac Glycogenosis
Genes: APRT, MFAP1, PRKAG2

## Pancreatic Squamous Cell Carcinoma
A subtype of ductal pancreatic carcinoma that is thought to originate from squamous metaplasia of pancreatic ductal epithelium. (Human Phenotype Ontology, HP_0012142)
Genes: BRD4, CDKN2A, NUTM1

## Chronic Gouty Arthritis
Genes: HLA-B, HPRT1, TNFSF11

## Gastric Antral Vascular Ectasia
Genes: CTC1, DDX19A, DDX21, DDX46, DHX16, P4HB

## Underdeveloped Superior Crus Of Antihelix
Decreased protrusion of the superior crus relative to the prominence of a normal antihelix stem. (Human Phenotype Ontology, HP_0011246)
Genes: FLNA

## Deep Circumscribed Morphea
Genes: BTG3

## Infantile Asthma
Genes: SOCS3

## Pulmonary Malformation
Genes: FGF7

## Mixed Sclerosing Bone Dystrophy
Genes: LEMD3

